# sarcomere organization (GO:0045214)

Organism: Caenorhabditis elegans
Source: WormEnrichr library GO Biological Process GeneRIF
Set type: genes linked to the term through PubMed papers that mention both

Genes (10):
unc-45, pfn-1, lem-2, unc-15, cas-1, emr-1, unc-98, tmd-2, unc-89, fer-1
